BTN3A2 (butyrophilin subfamily 3 member A2)
Homo sapiens, TFLink, small-scale evidence

Targets (9):
- SSPN (sarcospan): inferred by curator [TRRUST]; PMID 29087512, 17312387
- EPHB2 (EPH receptor B2): inferred by curator [TRRUST]; PMID 29087512, 17312387
- NFKB1 (nuclear factor kappa B subunit 1): inferred by curator [TRRUST]; PMID 29087512, 17312387
- HPSE2 (heparanase 2 (inactive)): inferred by curator [TRRUST]; PMID 29087512, 17312387
- ABL2 (ABL proto-oncogene 2, non-receptor tyrosine kinase): inferred by curator [TRRUST]; PMID 29087512, 17312387
- MADCAM1 (mucosal vascular addressin cell adhesion molecule 1): inferred by curator [TRRUST]; PMID 29087512, 17312387
- ATM (ATM serine/threonine kinase): inferred by curator [TRRUST]; PMID 29087512, 17312387
- RRAS2 (RAS related 2): inferred by curator [TRRUST]; PMID 29087512, 17312387
- IRAG1 (inositol 1,4,5-triphosphate receptor associated 1): inferred by curator [TRRUST]; PMID 29087512, 17312387
